Organism: Homo sapiens
Source: Rat Genome Database Pathway Ontology annotations
Evidence codes: IEA electronic annotation

Genes annotated directly: IEA from KEGG (84):
ACVR1 ACVR1C ACVR2A ACVR2B AMH AMHR2 BMP2 BMP4 BMP5 BMP6 BMP7 BMP8A BMP8B BMPR1A BMPR1B BMPR2 CDKN2B CHRD COMP CREBBP CUL1 DCN E2F4 E2F5 EP300
FST GDF5 GDF6 GDF7 ID1 ID2 ID3 ID4 IFNG INHBA INHBB INHBC INHBE LEFTY1 LEFTY2 LTBP1 MAPK1 MAPK3 MYC NODAL NOG PITX2 PPP2CA PPP2CB PPP2R1A
PPP2R1B RBL1 RBL2 RBX1 RHOA ROCK1 ROCK2 RPS6KB1 RPS6KB2 SKP1 SMAD1 SMAD2 SMAD3 SMAD4 SMAD5 SMAD6 SMAD7 SMAD9 SMURF1 SMURF2 SP1 TFDP1 TGFB1 TGFB2 TGFB3
TGFBR1 TGFBR2 THBS1 THBS2 THBS3 THBS4 TNF ZFYVE16 ZFYVE9

Further genes annotated to more specific terms (67):
A2M, ACVR1B, ACVRL1, AHSG, ARRB2, ATF3, AXIN1, BAMBI, CAMK2A, CAV1, CCN2, CER1, CHRDL1, CREB1, CTDSP1, CTDSP2, CTDSPL, CTNNB1, DACT2, DAXX, DYNLRB1, EIF2A, FKBP1A, FOXH1, FOXO1,
FOXO3, FOXO4, GRB2, GREM1, GSK3B, HJV, ITCH, MAP3K7, NEDD4L, NUP214, OCLN, PARD6A, PARK7, PDPK1, PML, PPM1A, PPP1CA, PPP1R15A, PPP2R2A, RGMA, RGMB, RNF111, RUNX1, RUNX2, RUNX3,
SHC1, SKI, SKIL, SLC39A13, SOS1, SOSTDC1, SPTBN1, STRAP, TAB1, TAB2, TGFBR3, TGFBRAP1, TSC2, WWP1, XIAP, YAP1, YWHAE

Pathway: transforming growth factor-beta superfamily mediated signaling pathway
The TGF-beta superfamily of growth factors regulates a broad spectrum of processes such as angiogenesis, embryonic development, cell differentiation, proliferation and wound healing. Binding to two types of serine/threonine receptors and activation of Smad proteins is a common theme. However, ligand-receptor interaction and the identity of the activated Smad protein(s) appear to be member-specific.
Identifier: PW:0000329
Parent terms: is a growth factor signaling pathway
Child terms with annotated genes: transforming growth factor-beta signaling pathway (68); Bone morphogenetic proteins signaling pathway (43); activin signaling pathway (8); altered transforming growth factor-beta superfamily mediated signaling pathway (7)
